Set: REACTOME_FCERI_MEDIATED_NF_KB_ACTIVATION
Species: Mus musculus
Database: MSigDB 2026.2.Mm, Reactome pathways
Description: FCERI mediated NF-kB activation
Exact source: R-MMU-2871837

Members (168):
Igkv1-35, Ighv1-36, Ighv1-53, Ighv5-6, Ighv1-18, Ikbkb, Psmd7, Psma5, Psmd11, Lyn, Ighv11-1, Psmd6, Igkv2-109, Ighv8-5, Igkv20-101-2, Ighv1-63, Ighv12-3, Fcer1a, Ighv1-42, Igkv1-135, Ighv1-39, Ighv1-5, Psmd14, Ighv1-56, Ighv1-43,
Ighv1-67, Cul1, Ighv1-37, Ighv5-12, Ighv1-19, Psmc3, Psmc4, Psma6, Ighv1-55, Map3k7, Ighv1-61, Ighv1-26, Ighv1-4, Igkv13-85, Igkv13-84, Ighv1-15, Ighv1-64, Psmb6, Ighv1-76, Psmd2, Malt1, Ighv3-1, Ighv1-82, Igkv15-103, Ighv1-69,
Ighv3-3, Psmb4, Ighv5-9, Ube2d2a, Psmb3, Tab2, Ighv3-4, Ighv1-81, Psmb7, Psmb2, Ighv1-58, Ighv1-47, Ighv5-9-1, Ighe, Ighv1-80, Ighv1-24, Ubb, Ighv1-50, Ighv1-49, Ighv1-85, Ube2n, Psma3, Ighv1-62-2, Ikbkg, Igkv1-131,
Ighv3-6, Prkcq, Ighv1-34, Ighv8-12, Chuk, Psmc1, Psmd12, Psma2, Ighv14-2, Igkv8-21, Ighv1-84, Ighv1-20, Traf6, Bcl10, Ighv1-54, Ighv1-75, Ube2d1, Ighv1-31, Iglc2, Ighv15-2, Ighv1-52, Ighv1-11, Psmb1, Skp1, Psmc2,
Psmd1, Ighv3-5, Ighv1-72, Nfkb1, Ighv1-71, Ighv1-16, Ighv8-11, Cdc34, Ighv1-22, Ighv14-3, Uba52, Psmd8, Igll1, Ighv1-74, Ighv14-4, Ms4a2, Tab3, Ighv1-59, Psma4, Ighv1-23, Pdpk1, Ighv8-6, Psma7, Igkv18-36, Ighv8-2,
Ighv11-2, Psmb5, Igkv17-121, Ighv14-1, Tab1, Ube2v1, Ighv8-8, Card11, Psmd3, Ighv8-4, Nfkbia, Igkv1-132, Psmc6, Psma1, Fcer1g, Psmd13, Ighv5-4, Ighv4-1, Ighv8-13, Ighv3-8, Psmc5, Iglc1, Igkv12-98, Ubc, Ighv1-77,
Ighv8-9, Ighv1-7, Ighv1-78, Fbxw11, Adrm1, Igkv2-137, Ighv1-62-3, Ighv5-2, Uba52rt, Ighv1-9, Igkv1-133, Ighv1-12, Ighv1-66, Rela, Ighv5-16, Rps27a, Igkv11-125, Ighv5-12-4
